Short uvula
Homo sapiens, Human Phenotype Ontology gene annotations

Decreased length of the uvula.

Identifier: HP:0010812
Synonyms: Hypoplastic uvula; Short palatine uvula
Parent terms: is a Aplasia/Hypoplasia of the uvula

Genes with this phenotype in their diseases (5):
- AMOTL1 (angiomotin like 1): craniofaciocardiohepatic syndrome (OMIM:621192, 1/1)
- FBXO11 (F-box protein 11): intellectual developmental disorder with dysmorphic facies and behavioral abnormalities (OMIM:618089, 1/20)
- PRR12 (proline rich 12): neuroocular syndrome 1 (OMIM:619539, 1/3)
- SPTBN1 (spectrin beta, non-erythrocytic 1): developmental delay, impaired speech, and behavioral abnormalities (OMIM:619475, 1/29)
- WDR35 (WD repeat domain 35): short-rib thoracic dysplasia 7 with or without polydactyly (OMIM:614091)
